regulation of adipose tissue development
Danio rerio, ZFIN single-gene phenotypes, by affected structure or process

Any process that modulates the frequency, rate or extent of adipose tissue development.

Identifier: GO:1904177
Parent terms: is a regulation of developmental process
Regulates: regulates adipose tissue development
Aspect: biological process

Genes whose perturbation gives this phenotype (1):
- pum2 (pumilio RNA-binding family member 2): (disrupted) pum2<zf3276/zf3276> ZDB-PUB-191011-16
